Organism: Homo sapiens
Source: Harmonizome dataset GO Cellular Component Annotations 2025
Set type: cellular component
Association: gene-cellular component associations from curated gene annotations
Measurement: association by literature curation

Genes (6):
SGCD, SGCB, SGCA, SGCG, SGCE, SGCZ

Gene set: sarcoglycan complex
A protein complex formed of four sarcoglycans plus sarcospan; there are six known sarcoglycans: alpha-, beta-, gamma-, delta-, epsilon- and zeta-sarcoglycan; all are N-glycosylated single-pass transmembrane proteins. The sarcoglycan-sarcospan complex is a subcomplex of the dystrophin glycoprotein complex, and is fixed to the dystrophin axis by a lateral association with the dystroglycan complex. (Gene Ontology, GO_0016012)
Link: http://amigo.geneontology.org/amigo/term/GO:0016012
